Set: BLOOD MODULE 2 2 NEUTROPHILS
Species: Homo sapiens
Database: SignatureDB (Staudt laboratory)

Genes (42):
ANXA3, ARG1, BNIP3L, BPGM, BPI, CAMP, CCT4, CD24, CEACAM1, CEACAM4, CEACAM6, CEACAM8, CLN3, YBX3, DEFA3, DEFA4, ELANE, FBXO9, FECH, FOXO3, HBD, HBG2, HEMGN, HP, KLF5, LCN2, LTF, MMP8, MMP9, MS4A3, MSRA, MYL4, OLFM4, OLR1, PCOLCE2, RAB13, RETN, RGL4, S100P, SLPI, TCN1, UGCG
